Organism: Homo sapiens
Source: Orphanet rare diseases and associated genes

Associated genes (2):
- COL4A1 (collagen type IV alpha 1 chain): disease-causing germline mutation(s), PMID:23065703
- COL4A2 (collagen type IV alpha 2 chain): disease-causing germline mutation(s), PMID:24390199 PMID:36324412

Disease: COL4A1/2-related familial vascular leukoencephalopathy
A rare genetic neurological disorder characterized by the presence of fragile small-vessel intracerebral vasculature in various members of a single family, manifesting, clinically, with single or recurrent hemorrhagic and/or ischemic stroke and, frequently, ocular and renal involvement. Neuroimaging reveals diffuse, periventricular leukoencephalopathy associated with dilated perivascular spaces, lacunar infarction and microhemorrhages.
Identifier: ORPHA:36383
Parent terms: is a COL4A1 or COL4A2-related cerebral small vessel disease with hemorrhagic tendency
